Gene set: LINC02411
Species: Homo sapiens
Database: Enrichr library lncHUB lncRNA Co-Expression
Set type: genes whose expression correlates most with the named gene across public RNA-seq samples
Resource: https://amp.pharm.mssm.edu/lnchub/

Genes (100):
- MAP3K2 (mitogen-activated protein kinase kinase kinase 2)
- PUS7L (pseudouridine synthase 7 like)
- CFAP54 (cilia and flagella associated protein 54)
- NOTCH2NLA (notch 2 N-terminal like A)
- NUFIP2 (nuclear FMR1 interacting protein 2)
- ZNF493 (zinc finger protein 493)
- ANKRD36C (ankyrin repeat domain 36C)
- ZDHHC21 (zDHHC palmitoyltransferase 21)
- PLEKHA3 (pleckstrin homology domain containing A3)
- DNAJB14 (DnaJ heat shock protein family (Hsp40) member B14)
- PLCH1 (phospholipase C eta 1)
- WDR74 (WD repeat domain 74)
- OCLM
- GPR52 (G protein-coupled receptor 52)
- TVP23C (trans-golgi network vesicle protein 23 homolog C)
- OTUD3 (OTU deubiquitinase 3)
- RO60 (Ro60, Y RNA binding protein)
- OR1L6 (olfactory receptor family 1 subfamily L member 6)
- SPINT4 (serine peptidase inhibitor, Kunitz type 4)
- TYW5 (tRNA-yW synthesizing protein 5)
- LIN7C (lin-7 cell polarity scaffold C)
- HAPSTR1 (HUWE1 associated protein modifying stress responses)
- INO80D (INO80 complex subunit D)
- LARP4 (La ribonucleoprotein 4)
- XRN1 (5'-3' exoribonuclease 1)
- BLID (BH3-like motif containing, cell death inducer)
- KCNRG (potassium channel regulator)
- CHORDC1 (cysteine and histidine rich domain containing 1)
- VMP1 (vacuole membrane protein 1)
- VPS13A (vacuolar protein sorting 13 homolog A)
- RBM12B (RNA binding motif protein 12B)
- LPP (LIM domain containing preferred translocation partner in lipoma)
- TMEM161B (transmembrane protein 161B)
- WFDC13 (WAP four-disulfide core domain 13)
- SPATA12 (spermatogenesis associated 12)
- AGO2 (argonaute RISC catalytic component 2)
- ARHGAP5 (Rho GTPase activating protein 5)
- LCOR (ligand dependent nuclear receptor corepressor)
- PTPN4 (protein tyrosine phosphatase non-receptor type 4)
- MACC1 (MET transcriptional regulator MACC1)
- FEM1C (fem-1 homolog C)
- HELZ (helicase with zinc finger)
- ANKRD36 (ankyrin repeat domain 36)
- GPR18 (G protein-coupled receptor 18)
- ZNF267 (zinc finger protein 267)
- RNF213 (ring finger protein 213)
- KRABD5 (KRAB domain containing 5)
- TRIM13 (tripartite motif containing 13)
- CD226 (CD226 molecule)
- RNF19A (ring finger protein 19A, RBR E3 ubiquitin protein ligase)
- EDEM3 (ER degradation enhancing alpha-mannosidase like protein 3)
- ELK4 (ETS transcription factor ELK4)
- ATXN1 (ataxin 1)
- RC3H1 (ring finger and CCCH-type domains 1)
- CLOCK (clock circadian regulator)
- RALGAPA1 (Ral GTPase activating protein catalytic subunit alpha 1)
- NABP1 (nucleic acid binding protein 1)
- ZNF484 (zinc finger protein 484)
- CDR1 (cerebellar degeneration related 1)
- ANKRD61 (ankyrin repeat domain 61)
- TAS2R4 (taste 2 receptor member 4)
- TAS2R30 (taste 2 receptor member 30)
- ZNF678 (zinc finger protein 678)
- PGGT1B (protein geranylgeranyltransferase type I subunit beta)
- ZNF451 (zinc finger protein 451)
- POU5F2 (POU domain class 5, transcription factor 2)
- POU3F2 (POU class 3 homeobox 2)
- NUP210L (nucleoporin 210 like)
- CCDC7 (coiled-coil domain containing 7)
- XKR9 (XK related 9)
- GDAP2 (ganglioside induced differentiation associated protein 2)
- ANKRD36B (ankyrin repeat domain 36B)
- SLFN5 (schlafen family member 5)
- ZNF460 (zinc finger protein 460)
- LNPEP (leucyl and cystinyl aminopeptidase)
- KIAA0825 (KIAA0825)
- SNX13 (sorting nexin 13)
- KCNQ3 (potassium voltage-gated channel subfamily Q member 3)
- SFT2D2 (SFT2 domain containing 2)
- NHLRC2 (NHL repeat containing 2)
- ADAM20 (ADAM metallopeptidase domain 20)
- ATXN7 (ataxin 7)
- GPR82 (G protein-coupled receptor 82)
- FER (FER tyrosine kinase)
- GCNT7 (glucosaminyl (N-acetyl) transferase family member 7)
- RPS6KA3 (ribosomal protein S6 kinase A3)
- SAMD12 (sterile alpha motif domain containing 12)
- ARL13A (ARF like GTPase 13A)
- INTS6 (integrator complex subunit 6)
- G3BP1 (G3BP stress granule assembly factor 1)
- UBN2 (ubinuclein 2)
- ALG10 (ALG10 alpha-1,2-glucosyltransferase)
- USP45 (ubiquitin specific peptidase 45)
- COL6A5 (collagen type VI alpha 5 chain)
- PHC3 (polyhomeotic homolog 3)
- ARHGEF38 (Rho guanine nucleotide exchange factor 38)
- FAM227A (family with sequence similarity 227 member A)
- SPATA6L (spermatogenesis associated 6 like)
- UBE2W (ubiquitin conjugating enzyme E2 W)
- VCPIP1 (valosin containing protein interacting protein 1)
